# leukodystrophy, hypomyelinating, 16

Organism: Homo sapiens
Source: GenCC gene-disease validity submissions

Genes (1):
- TMEM106B (transmembrane protein 106B): limited (autosomal dominant, Ambry Genetics); strong (autosomal dominant, Labcorp Genetics (formerly Invitae)) PMID:24357581 PMID:27543298; strong (autosomal dominant, PanelApp Australia) PMID:29186371 PMID:29444210; strong (autosomal dominant, G2P) PMID:29186371 PMID:29444210; 1 more

Identifier: MONDO:0054791
